Gene list: SPAST
Species: Homo sapiens
Database: Enrichr library BioPlex 2017
Set type: proteins that physically interact with the named protein or belong to its complex
Resource: http://bioplex.hms.harvard.edu/

Genes (11):
VTA1 NUP85 CHMP2A WDR45 NUP43 NUP98 NUP133 IST1 RNF111 H2AC21 NUP107
